WDR19 (Homo sapiens): relations recorded in curated interaction databases

WDR19 interacts with ACSL3 (IntAct/BioGRID) [PMID 27173435]; ATF2 (BIND) [PMID 15546613]; C6orf141 (IntAct/BioGRID) [PMID 28514442]; CHUK (BIND) [PMID 15494311]; DDX39A (BioGRID) [PMID 26186194, 32393512]; DNAJA2 (BioGRID) [PMID 33957083, 33961781]; DNAJC7 (IntAct/BioGRID) [PMID 28514442, 33957083, 33961781]; DOCK5 (IntAct/BioGRID) [PMID 28514442]; E2F1 (BIND) [PMID 11799067]; E2F4 (BIND) [PMID 10766737, 11799067, 15525513, 15782160]; EP300 (BIND) [PMID 15315758, 15494311]; H3-3A (BIND) [PMID 15616580]; H3-3B (BIND) [PMID 15616580]; H3-4 (BIND) [PMID 15494311]; H4C1 (BIND) [PMID 15616580]; H4C11 (BIND) [PMID 15616580]; H4C12 (BIND) [PMID 15616580]; H4C13 (BIND) [PMID 15616580]; H4C14 (BIND) [PMID 15616580]; H4C15 (BIND) [PMID 15616580]; H4C16 (BIND) [PMID 15616580]; H4C2 (BIND) [PMID 15616580]; H4C3 (BIND) [PMID 15616580]; H4C4 (BIND) [PMID 15616580]; H4C5 (BIND) [PMID 15616580].
WDR19 interacts with H4C6 (BIND) [PMID 15616580]; H4C8 (BIND) [PMID 15616580]; H4C9 (BIND) [PMID 15616580]; HDAC3 (BIND) [PMID 15494311]; HNF4A (BIND) [PMID 14988562]; IFT122 (IntAct/BioGRID) [PMID 26186194, 27173435, 27932497, 28514442, 29220510, 33961781]; IFT140 (IntAct/BioGRID) [PMID 27173435, 27932497, 29220510]; IFT43 (IntAct/BioGRID) [PMID 27173435, 28514442, 33961781]; IFTAP (IntAct/BioGRID) [PMID 26186194, 28514442, 33961781]; IKBKB (BIND) [PMID 15494311]; IRF3 (BIND) [PMID 15315758, 15502848]; JUN (BIND) [PMID 15546613]; LRRC27 (IntAct/BioGRID) [PMID 28514442]; MBD1 (BIND) [PMID 14633992]; MBD2 (BIND) [PMID 14633992]; MECP2 (BIND) [PMID 14633992]; NCOR2 (BIND) [PMID 15494311]; NEK7 (IntAct/BioGRID) [PMID 27173435]; NFKB1 (BIND) [PMID 15494311]; NIPSNAP1 (IntAct/BioGRID) [PMID 27173435]; NR3C1 (BioGRID) [PMID 31182584]; NTPCR (IntAct/BioGRID) [PMID 27173435]; PFKP (IntAct/BioGRID) [PMID 27173435]; PISD (IntAct/BioGRID) [PMID 27173435]; POLR2A (BIND) [PMID 15494311].
WDR19 interacts with PRKD2 (BioGRID) [PMID 30652415]; PTGER4 (IntAct/BioGRID) [PMID 28298427]; PTGES3 (BioGRID) [PMID 33961781]; RAD51D (IntAct/BioGRID) [PMID 28514442]; RBL2 (BIND) [PMID 10766737, 15525513]; RELA (BIND) [PMID 15315758, 15494311]; RIGI (BioGRID) [PMID 32513696]; RIPK4 (IntAct) [PMID 35914814]; SCO1 (IntAct/BioGRID) [PMID 27173435]; SNAPC4 (BioGRID) [PMID 33961781]; TKT (IntAct/BioGRID) [PMID 28514442, 33961781]; TTC21B (IntAct/BioGRID) [PMID 27173435, 27932497]; TULP2 (IntAct/BioGRID) [PMID 28514442, 33961781]; TULP3 (IntAct/BioGRID) [PMID 27173435, 27932497, 28514442, 33187986, 33961781]; VIRMA (BioGRID) [PMID 29507755]; WDR35 (IntAct/BioGRID) [PMID 27173435].
WDR19 is in a complex with IFT122 (IntAct/CORUM) [PMID 14681455, 20889716, 22118932, 23945166, 26498262, 27806291 and 1 more]; IFT140 (IntAct/CORUM) [PMID 14681455, 20889716, 22118932, 23945166, 26498262, 27806291 and 1 more]; IFT43 (IntAct) [PMID 14681455, 22118932, 23945166, 26498262, 27806291, 29272450]; TTC21B (IntAct/CORUM) [PMID 14681455, 20889716, 22118932, 23945166, 26498262, 27806291 and 1 more]; WDR35 (IntAct/CORUM) [PMID 14681455, 20889716, 22118932, 23945166, 26498262, 27806291 and 1 more].